Organism: Mus musculus
Source: Alliance of Genome Resources disease annotations
Evidence codes: IEA electronic annotation; TAS traceable author statement

Associated genes (1):
- Cntnap2 (contactin associated protein-like 2): implicated via orthology, IEA based on CNTNAP2 (Hsa) | implicated, TAS (Cntnap2<tm1Pele>) PMID:21962519

Disease: cortical dysplasia-focal epilepsy syndrome
A brain disease that is characterized by cortical dysplasia, focal epilepsy, macrocephaly, and diminished deep-tendon reflexes that has material basis in autosomal recessive inheritance of homozygous or compound heterozygous mutation in the contactin associated protein like 2 (CNTNAP2) gene on chromosome 7q35-q36.
Identifier: DOID:0090130
Synonyms: CDFES; CDFE syndrome; PITT-HOPKINS-LIKE SYNDROME 1
Parent terms: is a autosomal recessive disease; is a Pitt-Hopkins syndrome
